Organism: Homo sapiens
Source: Alliance of Genome Resources disease annotations
Evidence codes: IAGP association of genotype and phenotype; IEP expression pattern

Associated genes (9):
- MMP9 (matrix metallopeptidase 9): marker, IEP PMID:12712078
- TGFB1 (transforming growth factor beta 1): marker, IEP PMID:19332995
- FAS (Fas cell surface death receptor): marker, IEP PMID:12700199
- IL6 (interleukin 6): marker, IEP PMID:25687566; IEP PMID:25011638; IEP PMID:15547537
- TNF (tumor necrosis factor): implicated, IAGP PMID:15128916
- LTA (lymphotoxin alpha): implicated, IAGP PMID:15128916
- MBL2 (mannose binding lectin 2): implicated, IAGP PMID:15723707
- AGER (advanced glycosylation end-product specific receptor): marker, IEP PMID:22578261
- TREM1 (triggering receptor expressed on myeloid cells 1): marker, IEP PMID:19591072

Shown not to apply (1):
- TNF : not implicated, IAGP PMID:15128916

Disease: chorioamnionitis
A placenta disease that is an inflammation of the fetal membranes (amnion and chorion) due to a bacterial infection.
Identifier: DOID:0050697
Synonyms: amnionitides; amnionitis; chorioamnionitides
Parent terms: is a placenta disease; is a Fetal Diseases; is a Fetal Membranes, Premature Rupture
